Organism: Homo sapiens
Source: Rat Genome Database disease ontology annotations (part 1 of 3)
Evidence codes: IAGP association of genotype and phenotype; IDA direct assay; IEP expression pattern; IMP mutant phenotype

Genes annotated directly (449):
- AARS2: IAGP from ClinVar; IAGP from ClinVar PMID:25741868
- ABCA1: IAGP from ClinVar; IAGP from ClinVar PMID:15935359
- ABCC2: IAGP from ClinVar PMID:25741868
- ACACB: IAGP from ClinVar; IAGP from ClinVar PMID:28492532
- ACADSB: IAGP from ClinVar; IAGP from ClinVar PMID:16199547
- ACO1: IAGP from ClinVar PMID:25741868
- ACO2: IAGP from ClinVar PMID:25741868
- ACOT9: IAGP from ClinVar; IAGP from ClinVar PMID:25741868
- ACSF3: IAGP from ClinVar; IAGP from ClinVar PMID:28492532
- ACTB: IAGP from ClinVar PMID:28492532
- ACTG1: IAGP from ClinVar PMID:24033266
- ACTN4: IAGP from ClinVar PMID:25741868
- ADA: IAGP from ClinVar; IAGP from ClinVar PMID:28492532
- ADAMTS10: IAGP from ClinVar; IAGP from ClinVar PMID:25741868
- ADAMTS13: IAGP from ClinVar; IAGP from ClinVar PMID:25741868
- ADAMTS9: IAGP from ClinVar; IAGP from ClinVar PMID:25741868
- AFG2A: IAGP from ClinVar PMID:25741868
- AGRN: IAGP from ClinVar; IAGP from ClinVar PMID:25741868
- AHDC1: IAGP from ClinVar PMID:28492532
- AK2: IAGP from ClinVar; IAGP from ClinVar PMID:28492532
- AKT1: IAGP from ClinVar; IAGP from ClinVar PMID:25741868
- ALAS2: IAGP from ClinVar PMID:25741868
- ALDH18A1: IAGP from ClinVar; IAGP from ClinVar PMID:25741868
- ALDH7A1: IAGP from ClinVar; IAGP from ClinVar PMID:16199547; IAGP from ClinVar PMID:25741868
- ALG8: IAGP from ClinVar; IAGP from ClinVar PMID:25741868
- ANG: IEP PMID:11299848
- ANKK1 (ankyrin repeat and kinase domain containing 1): IAGP from ClinVar PMID:25741868
- ANKRD1: IAGP from ClinVar; IAGP from ClinVar PMID:25741868
- ANKRD11: IAGP from ClinVar PMID:28492532
- ANKS3: IAGP from ClinVar; IAGP from ClinVar PMID:25741868
- ANXA11: IAGP from ClinVar PMID:25741868
- AP5Z1: IAGP from ClinVar; IAGP from ClinVar PMID:25741868
- APEX1: IAGP PMID:18503157; IEP PMID:19292061
- API5P1: disease progression, IEP PMID:10780674
- APRT: IAGP from ClinVar PMID:25741868
- ARID1A: IAGP from ClinVar; IAGP from ClinVar PMID:30343899
- ARSL: IAGP from ClinVar PMID:25741868
- ATM (ATM serine/threonine kinase): IAGP from ClinVar PMID:11606401
- ATP13A2: IAGP from ClinVar; IAGP from ClinVar PMID:18414213
- ATP2A1: IAGP from ClinVar PMID:25741868
- ATP6V0A4 (ATPase H+ transporting V0 subunit a4): IAGP from ClinVar; IAGP from ClinVar PMID:25741868
- ATRN: IAGP from ClinVar; IAGP from ClinVar PMID:28492532
- BACE2: IAGP from ClinVar; IAGP from ClinVar PMID:25741868
- BBS4: IAGP from ClinVar; IAGP from ClinVar PMID:25741868
- BBS5: IAGP from ClinVar PMID:25741868
- BCL2L1: IEP PMID:17311011
- BICC1 (BicC family RNA binding protein 1): IAGP from ClinVar PMID:25741868
- BIRC2: IAGP from ClinVar; IAGP from ClinVar PMID:25741868; IEP PMID:16504151
- BMP5: IAGP from ClinVar PMID:28492532
- BRAF: IAGP from ClinVar; IAGP from ClinVar PMID:25741868
- BRCA1: disease progression, IDA PMID:12773202
- BRCA2 (BRCA2 DNA repair associated): IAGP from ClinVar; IAGP from ClinVar PMID:11802209
- BRD2: IAGP from ClinVar; IAGP from ClinVar PMID:28492532
- BRWD3 (bromodomain and WD repeat domain containing 3): IAGP from ClinVar; IAGP from ClinVar PMID:25741868
- BSG: IAGP from ClinVar | disease progression, IEP PMID:18223224
- C1QC: IAGP from ClinVar PMID:25741868
- C2CD3: IAGP from ClinVar; IAGP from ClinVar PMID:25741868
- C3: IAGP from ClinVar; IAGP from ClinVar PMID:25741868
- CALM1: IAGP from ClinVar PMID:28492532
- CARD11: IAGP from ClinVar; IAGP from ClinVar PMID:25741868
- CASP10: IAGP from ClinVar PMID:25741868
- CASP3: IEP PMID:18177927
- CCDC78: IAGP from ClinVar; IAGP from ClinVar PMID:28492532
- CCDC88C: IAGP from ClinVar; IAGP from ClinVar PMID:28492532
- CCNB1: IAGP from ClinVar; IEP PMID:16614707
- CCNF: IAGP from ClinVar PMID:25741868
- CD247: IAGP from ClinVar PMID:17170122
- CD33: IAGP from ClinVar PMID:25741868
- CD55: IEP PMID:9358772
- CDAN1 (codanin 1): IAGP from ClinVar; IAGP from ClinVar PMID:16098079; IAGP from ClinVar PMID:33401150
- CDC25A: IDA PMID:18299147
- CDC25C: IAGP from ClinVar; IEP PMID:15289842
- CDH13: IAGP from ClinVar; IDA PMID:17548682
- CDH3: IAGP from ClinVar PMID:28492532
- CDIN1 (CDAN1 interacting nuclease 1): IAGP from ClinVar PMID:25741868
- CDK1: IDA PMID:18299147
- CDK20: IAGP from ClinVar; IAGP from ClinVar PMID:25741868
- CDK5RAP2: IAGP from ClinVar; IAGP from ClinVar PMID:18414213
- CEP290: IAGP from ClinVar; IAGP from ClinVar PMID:25741868
- CEP63: IAGP from ClinVar; IAGP from ClinVar PMID:18414213
- CFAP418: IAGP from ClinVar PMID:28492532
- CHD1L: IAGP from ClinVar; IAGP from ClinVar PMID:28492532
- CLTCL1: IAGP from ClinVar; IAGP from ClinVar PMID:22511880
- COG4: IAGP from ClinVar PMID:28492532
- COL13A1: IAGP from ClinVar; IAGP from ClinVar PMID:25741868
- COL1A1: IAGP from ClinVar PMID:11317364; IAGP from ClinVar PMID:16879195
- COL1A2: IAGP from ClinVar; IAGP from ClinVar PMID:11007540
- COL4A1: IAGP from ClinVar; IAGP from ClinVar PMID:22522439; IAGP from ClinVar PMID:25741868; 1 more
- COL4A2 (collagen type IV alpha 2 chain): IAGP from ClinVar PMID:22209247
- COL4A4 (collagen type IV alpha 4 chain): IAGP from ClinVar PMID:19675380
- COL5A2: IAGP from ClinVar PMID:28492532
- COL6A1: IAGP from ClinVar; IAGP from ClinVar PMID:25741868; IAGP from ClinVar PMID:28492532
- COL6A2: IAGP from ClinVar; IAGP from ClinVar PMID:15689448
- COL6A3: IAGP from ClinVar; IAGP from ClinVar PMID:25741868
- COLQ: IAGP from ClinVar PMID:16199547
- COX10: IAGP from ClinVar PMID:22592081
- CP: IAGP from ClinVar PMID:28492532
- CPT1A: IAGP from ClinVar PMID:25741868
- CPT2: IAGP from ClinVar PMID:10090476
- CRISPLD2: IAGP from ClinVar PMID:25741868
- CSDE1 (cold shock domain containing E1): IAGP from ClinVar; IAGP from ClinVar PMID:28492532
- CSMD3: IAGP from ClinVar; IAGP from ClinVar PMID:25741868
- CTPS1: IAGP from ClinVar PMID:25741868
- CUBN: IAGP from ClinVar PMID:25741868
- CYCS: IAGP from ClinVar PMID:25741868
- CYP51A1: IAGP from ClinVar; IAGP from ClinVar PMID:28492532
- DBT (dihydrolipoamide branched chain transacylase E2): IAGP from ClinVar; IAGP from ClinVar PMID:25741868
- DCTN1: IAGP from ClinVar PMID:19506225
- DIAPH1: IAGP from ClinVar; IAGP from ClinVar PMID:24033266
- DIP2C: IAGP from ClinVar; IAGP from ClinVar PMID:25741868
- DLD: IAGP from ClinVar; IAGP from ClinVar PMID:25741868
- DMD: IAGP from ClinVar; IAGP from ClinVar PMID:18583217
- DNAH11: IAGP from ClinVar; IAGP from ClinVar PMID:25741868
- DNAH5: IAGP from ClinVar; IAGP from ClinVar PMID:24033266
- DNAH6: IAGP from ClinVar PMID:28492532
- DNAH8: IAGP from ClinVar; IAGP from ClinVar PMID:25741868
- DNAJB11: IAGP from ClinVar PMID:25741868
- DNAJC13: IAGP from ClinVar; IAGP from ClinVar PMID:25393719; IAGP from ClinVar PMID:25741868
- DNMT1: IAGP from ClinVar; IAGP from ClinVar PMID:25741868; IAGP from ClinVar PMID:28492532
- DNMT3B: IAGP from ClinVar PMID:25741868
- DOCK8: IAGP from ClinVar; IAGP from ClinVar PMID:24033266
- DPYD: IAGP from ClinVar; IAGP from ClinVar PMID:10071185
- DRP2: IAGP from ClinVar PMID:28492532
- DSCAML1: IAGP from ClinVar PMID:25741868
- DSE: IAGP from ClinVar PMID:25741868
- DSG2: IAGP from ClinVar; IAGP from ClinVar PMID:24033266
- DSP: IAGP from ClinVar; IAGP from ClinVar PMID:28492532
- DYNC2I2: IAGP from ClinVar PMID:28492532
- DYSF (dysferlin): IAGP from ClinVar; IAGP from ClinVar PMID:18853459
- EBAG9: IAGP from ClinVar | disease progression, IEP PMID:16112176
- EGLN3: IAGP from ClinVar; IAGP from ClinVar PMID:25741868
- EHHADH: IAGP from ClinVar; IAGP from ClinVar PMID:25741868
- EHMT1: IAGP from ClinVar; IAGP from ClinVar PMID:28492532
- EIF2B3 (eukaryotic translation initiation factor 2B subunit gamma): IAGP from ClinVar PMID:25741868
- EIF4G1: IAGP from ClinVar; IAGP from ClinVar PMID:25741868
- ELMOD3: IAGP from ClinVar PMID:25741868
- EP300: IAGP from ClinVar; IAGP from ClinVar PMID:25741868
- EPHB4: IAGP from ClinVar; IAGP from ClinVar PMID:25741868
- ERBB4: IAGP from ClinVar; IEP PMID:28042953
- ERBIN: IAGP from ClinVar; IAGP from ClinVar PMID:25741868
- ERCC2: IAGP from ClinVar; IAGP from ClinVar PMID:15982307; IAGP from ClinVar PMID:25741868
- ERCC6: IAGP from ClinVar; IAGP from ClinVar PMID:25741868
- ESPN (espin): IAGP from ClinVar; IAGP from ClinVar PMID:24033266
- ETFDH: IAGP from ClinVar PMID:16510302
- EXO1: IAGP from ClinVar PMID:28492532
- F12: IAGP from ClinVar PMID:17576681
- FANCA: IAGP from ClinVar; IAGP PMID:19012493
- FASN: IAGP from ClinVar; IAGP from ClinVar PMID:25741868
- FAT1: IAGP from ClinVar; IAGP from ClinVar PMID:25741868
- FBXW7: IAGP from ClinVar; IAGP from ClinVar PMID:28492532
- FERMT3: IAGP from ClinVar PMID:28492532
- FGFR3: IAGP from ClinVar; IAGP from ClinVar PMID:10; IAGP from ClinVar PMID:10053006; 7 more
- FKBP10: IAGP from ClinVar PMID:25741868
- FLNA: IAGP from ClinVar; IAGP from ClinVar PMID:25741868
- FLNB: IAGP from ClinVar; IAGP from ClinVar PMID:25741868
- FLNC: IAGP from ClinVar PMID:25741868
- FLVCR1: IAGP from ClinVar; IAGP from ClinVar PMID:17576681
- FMN1: IAGP from ClinVar; IAGP from ClinVar PMID:28492532
- FRAS1: IAGP from ClinVar; IAGP from ClinVar PMID:25741868
- FYB1: IAGP from ClinVar; IAGP from ClinVar PMID:25741868
- GAA (alpha glucosidase): IAGP from ClinVar PMID:11071489
- GALNS: IAGP from ClinVar; IAGP from ClinVar PMID:28492532
- GFM2: IAGP from ClinVar; IAGP from ClinVar PMID:28492532
- GJB2: IAGP from ClinVar PMID:12792423
- GLDC: IAGP from ClinVar; IAGP from ClinVar PMID:12126939
- GLI3: IAGP from ClinVar; IAGP from ClinVar PMID:25741868
- GLIS2: IAGP from ClinVar; IAGP from ClinVar PMID:25741868
- GLUD1: IAGP from ClinVar; IAGP from ClinVar PMID:25741868
- GNPAT: IAGP from ClinVar; IAGP from ClinVar PMID:25741868
- GPC3: IAGP from ClinVar; IAGP from ClinVar PMID:25741868
- GPT2: IAGP from ClinVar PMID:25741868
- GSTM1: susceptibility, IAGP PMID:18177825
- GSTT1: susceptibility, IAGP PMID:18177825
- HIBCH: IAGP from ClinVar PMID:16199547; IAGP from ClinVar PMID:25741868
- HIRA: IAGP from ClinVar; IAGP from ClinVar PMID:28492532
- HK1: IAGP from ClinVar PMID:25741868
- HLA-B: IAGP from ClinVar | susceptibility, IAGP PMID:12543794
- HLA-DPB1 (major histocompatibility complex, class II, DP beta 1): IAGP from ClinVar | susceptibility, IAGP PMID:17349874
- HLA-DQB1: IAGP from ClinVar | susceptibility, IAGP PMID:16425277; IAGP PMID:25893807
- HMGCL: IAGP from ClinVar PMID:25741868
- HNRNPC: IEP PMID:19319956
- HOMER2: IAGP from ClinVar; IAGP from ClinVar PMID:25741868
- HOXB13: IEP PMID:16803519
- HPS1: IAGP from ClinVar; IAGP from ClinVar PMID:25741868
- HPS5: IAGP from ClinVar PMID:25741868
- HSD17B4: IAGP from ClinVar; IAGP from ClinVar PMID:25741868
- HSPA8: IAGP from ClinVar; IEP PMID:21137014
- IFIH1: IAGP from ClinVar PMID:25741868
- IFT172: IAGP from ClinVar; IAGP from ClinVar PMID:25741868
- IFT74: IAGP from ClinVar; IAGP from ClinVar PMID:28492532
- IFT81: IAGP from ClinVar; IAGP from ClinVar PMID:25741868
- IGSF10: IAGP from ClinVar; IAGP from ClinVar PMID:25741868
- IL10: disease progression, IEP PMID:9541628
- IL1B: IAGP from ClinVar | susceptibility, IAGP PMID:25893807
- IL1RN: IAGP from ClinVar PMID:25741868
- INPP5E: IAGP from ClinVar PMID:25741868
- IRF2BP2: IAGP from ClinVar PMID:25741868
- ITCH: IAGP from ClinVar; IAGP from ClinVar PMID:25741868
- ITGA3: IAGP from ClinVar; IAGP from ClinVar PMID:25741868
- ITGA7: IAGP from ClinVar PMID:24033266
- ITGB4: IAGP from ClinVar; IAGP from ClinVar PMID:11328943
- ITPR1: IAGP from ClinVar; IAGP from ClinVar PMID:28492532
- ITSN2: IAGP from ClinVar; IAGP from ClinVar PMID:28492532
- JAK3: IAGP from ClinVar; IAGP from ClinVar PMID:28492532
- KCND3: IAGP from ClinVar PMID:11310586
- KCNJ5: IAGP from ClinVar PMID:25741868
- KCNQ4: IAGP from ClinVar; IAGP from ClinVar PMID:24033266
- KDM3A: IAGP from ClinVar | severity, IMP PMID:23492365
- KIF1C (kinesin family member 1C): IAGP from ClinVar PMID:25741868
- KIF26B: IAGP from ClinVar; IAGP from ClinVar PMID:25741868
- KMT2A: IMP PMID:22926525
- KMT2E: IMP PMID:25172963
- KREMEN1: IAGP from ClinVar; IAGP from ClinVar PMID:28492532
- LACC1: IAGP from ClinVar; IAGP from ClinVar PMID:25741868
- LAMA2: IAGP from ClinVar; IAGP from ClinVar PMID:12552556
- LAMA5 (laminin subunit alpha 5): IAGP from ClinVar; IAGP from ClinVar PMID:18594871; IAGP from ClinVar PMID:25741868
- LAMB2: IAGP from ClinVar; IAGP from ClinVar PMID:20556798; IAGP from ClinVar PMID:25741868; 1 more
- LAMC1: IAGP from ClinVar; IAGP from ClinVar PMID:25741868
- LCT: IAGP from ClinVar PMID:25741868
- LIG1: IAGP from ClinVar; IAGP from ClinVar PMID:24033266
- LIMK1: IAGP from ClinVar PMID:25741868
- LMAN1: IAGP from ClinVar PMID:25741868
- LRBA: IAGP from ClinVar; IAGP from ClinVar PMID:28492532
- LRP4: IAGP from ClinVar; IAGP from ClinVar PMID:25741868
- LRP5: IAGP from ClinVar; IAGP from ClinVar PMID:15024691; IAGP from ClinVar PMID:25741868
- LSS: IAGP from ClinVar; IAGP from ClinVar PMID:25741868
- MACF1: IAGP from ClinVar; IAGP from ClinVar PMID:25741868
- MAGT1 (magnesium transporter 1): IAGP from ClinVar PMID:25741868
- MAP2K3 (mitogen-activated protein kinase kinase 3): treatment, IMP PMID:20980434
- MAP2K6: IMP PMID:20980434
- MAP3K1: IAGP from ClinVar PMID:25741868
- MAP3K6: IAGP from ClinVar; IAGP from ClinVar PMID:25741868
- MAP4 (microtubule associated protein 4): IAGP from ClinVar; IAGP from ClinVar PMID:25741868
- MARS1: IAGP from ClinVar PMID:25741868
- MCPH1: IAGP from ClinVar; IAGP from ClinVar PMID:25741868
- MDC1: IEP PMID:21853275
- MED4: severity, IEP PMID:19911042
- MEFV: IAGP from ClinVar PMID:25741868; IAGP from ClinVar PMID:28492532
- MFN2: IAGP from ClinVar; IAGP from ClinVar PMID:16043786
- MIR152: IEP PMID:30131089
- MIR21: severity, IEP PMID:32256824
- MME: IAGP from ClinVar PMID:25741868
- MMP1: IAGP from ClinVar | disease progression, IAGP PMID:14550952
- MMP13: IAGP from ClinVar; IEP PMID:17243165
- MORC2 (MORC family CW-type zinc finger 2): IAGP from ClinVar; IAGP from ClinVar PMID:25741868
- MPZL2: IAGP from ClinVar PMID:25741868
- MRPL3: IAGP from ClinVar; IAGP from ClinVar PMID:25741868
- MSH2: IAGP from ClinVar; IAGP from ClinVar PMID:26845104
- MSH6: IAGP from ClinVar PMID:25741868
- MT-ATP6 (mitochondrially encoded ATP synthase 6): IAGP from ClinVar PMID:25741868
- MTHFR: susceptibility, IAGP PMID:27771518
- MTR: IAGP from ClinVar; IAGP from ClinVar PMID:25741868
- MVD (mevalonate diphosphate decarboxylase): IAGP from ClinVar PMID:25741868
- MVK: IAGP from ClinVar; IAGP from ClinVar PMID:16835861
- MYCBP2: IAGP from ClinVar; IAGP from ClinVar PMID:25741868
- MYH14: IAGP from ClinVar; IAGP from ClinVar PMID:24033266
- NAA50 (N-alpha-acetyltransferase 50, NatE catalytic subunit): IAGP from ClinVar PMID:25741868
- NAGLU: IAGP from ClinVar PMID:25741868
- NBEA: IAGP from ClinVar; IAGP from ClinVar PMID:25741868
- NDRG1 (N-myc downstream regulated 1): IAGP from ClinVar; IAGP from ClinVar PMID:25741868
- NDRG4: IAGP from ClinVar; IAGP from ClinVar PMID:28492532
- NDUFAF5 (NADH:ubiquinone oxidoreductase complex assembly factor 5): IAGP from ClinVar PMID:25741868
- NDUFS1: IAGP from ClinVar; IAGP from ClinVar PMID:28492532
- NDUFS6: IAGP from ClinVar | disease progression, IAGP PMID:18559093
- NDUFV3 (NADH:ubiquinone oxidoreductase subunit V3): IAGP from ClinVar PMID:24033266
- NEB: IAGP from ClinVar; IAGP from ClinVar PMID:25203624
- NF1: IAGP from ClinVar; IAGP from ClinVar PMID:25741868
- NFS1 (NFS1 cysteine desulfurase): IAGP from ClinVar; IAGP from ClinVar PMID:28492532
- NOD2 (nucleotide binding oligomerization domain containing 2): IAGP from ClinVar; IAGP from ClinVar PMID:11875755
- NOP10: IAGP from ClinVar PMID:25741868
- NOTCH1: IAGP from ClinVar; IAGP from ClinVar PMID:15472075
- NOTCH3 (notch receptor 3): IAGP from ClinVar; IAGP from ClinVar PMID:20038773
- NPC1: IAGP from ClinVar; IAGP from ClinVar PMID:16098014
- NPHP1: IAGP from ClinVar; IAGP from ClinVar PMID:25741868
- NPRL3: IAGP from ClinVar; IAGP from ClinVar PMID:25741868
- NR3C2: IAGP from ClinVar PMID:16972228; IAGP from ClinVar PMID:25741868
- NRAS: IEP PMID:14984964
- NT5C3A: IAGP from ClinVar; IAGP from ClinVar PMID:25741868
- NUP205: IAGP from ClinVar; IAGP from ClinVar PMID:25741868
- NUP93: IAGP from ClinVar; IAGP from ClinVar PMID:25741868
- OGDH: IAGP from ClinVar PMID:28492532
- OSBPL2: IAGP from ClinVar; IAGP from ClinVar PMID:24033266
- OTOF: IAGP from ClinVar; IAGP from ClinVar PMID:19250381
- OTOGL: IAGP from ClinVar; IAGP from ClinVar PMID:17576681
- P2RX2: IAGP from ClinVar PMID:24033266
- P3H1: IAGP from ClinVar; IAGP from ClinVar PMID:25741868
- PACS1: IAGP from ClinVar PMID:25741868
- PACS2: IAGP from ClinVar; IAGP from ClinVar PMID:25741868
- PALB2: IAGP from ClinVar PMID:17200668
- PARN: IAGP from ClinVar; IAGP from ClinVar PMID:25741868
- PDGFRA: IAGP from ClinVar PMID:28492532
- PEX1 (peroxisomal biogenesis factor 1): IAGP from ClinVar PMID:25741868
- PEX16: IAGP from ClinVar PMID:28492532
- PEX5: IAGP from ClinVar PMID:25741868
- PGAP1: IAGP from ClinVar; IAGP from ClinVar PMID:24784135; IAGP from ClinVar PMID:25741868
- PGM1: IAGP from ClinVar; IAGP from ClinVar PMID:28492532
- PGM3: IEP PMID:508567
- PHGDH: IAGP from ClinVar PMID:25741868; IAGP from ClinVar PMID:28492532
- PHKA2: IAGP from ClinVar; IAGP from ClinVar PMID:17689125
- PHKG2 (phosphorylase kinase catalytic subunit gamma 2): IAGP from ClinVar; IAGP from ClinVar PMID:28492532
- PHYKPL: IAGP from ClinVar PMID:25741868
- PIGG: IAGP from ClinVar; IAGP from ClinVar PMID:17576681
- PIGO: IAGP from ClinVar; IAGP from ClinVar PMID:28492532
- PIGT: IAGP from ClinVar; IAGP from ClinVar PMID:25741868
- PIK3CD: IAGP from ClinVar; IAGP from ClinVar PMID:25741868
- PLEC: IAGP from ClinVar; IAGP from ClinVar PMID:25741868
- PLEKHG2: IAGP from ClinVar; IAGP from ClinVar PMID:25741868
- POLD1: IAGP from ClinVar PMID:17576681; IAGP from ClinVar PMID:25741868
- POLE: IAGP from ClinVar; IAGP from ClinVar PMID:25741868
- POLG: IAGP from ClinVar; IAGP from ClinVar PMID:21880868
- POLQ: IAGP from ClinVar; IAGP from ClinVar PMID:25741868
- POLR3A: IAGP from ClinVar; IAGP from ClinVar PMID:25741868
- POMT1: IAGP from ClinVar PMID:18414213
- POR: IAGP from ClinVar PMID:14758361
- POT1: IAGP from ClinVar; IAGP from ClinVar PMID:25741868; IAGP from ClinVar PMID:28492532
- PPP2R3A: IAGP from ClinVar; IAGP from ClinVar PMID:25741868
- PQBP1: IAGP from ClinVar PMID:28492532
- PREPL: IAGP from ClinVar; IAGP from ClinVar PMID:25741868
- PRKDC: IAGP from ClinVar; IAGP from ClinVar PMID:28492532
- PRKN: disease progression, IEP PMID:28631565
- PRKRA (protein activator of interferon induced protein kinase EIF2AK2): IAGP from ClinVar PMID:25741868
- PSTPIP1: IAGP from ClinVar PMID:28492532
- PTEN: IAGP from ClinVar; IAGP from ClinVar PMID:16199547; IAGP from ClinVar PMID:17873119
- PTK2: IAGP from ClinVar | disease progression, IEP PMID:16638855
- PTPN11: IAGP from ClinVar; IEP PMID:18543080
- PTPN6: IEP PMID:18543080
- PTPRO: IAGP from ClinVar; IAGP from ClinVar PMID:25741868
- PTPRS: IAGP from ClinVar; IAGP from ClinVar PMID:25741868
- PUM1: IAGP from ClinVar; IAGP from ClinVar PMID:25741868
- PYGM: IAGP from ClinVar PMID:25741868
- PYROXD1: IAGP from ClinVar; IAGP from ClinVar PMID:25741868
- QARS1: IAGP from ClinVar; IAGP from ClinVar PMID:28492532
- RAB3GAP1: IAGP from ClinVar PMID:25741868
- RANBP2: IAGP from ClinVar; IAGP from ClinVar PMID:28492532
- RASSF1: IAGP from ClinVar; IDA PMID:18608185
- RB1: IAGP from ClinVar; IAGP from ClinVar PMID:28492532; IAGP from ClinVar PMID:35101336
- RECQL4: IAGP from ClinVar PMID:17576681
- RIGI: IAGP from ClinVar; IAGP from ClinVar PMID:25741868
- RNASEH1 (ribonuclease H1): IAGP from ClinVar PMID:25741868
- RNASEH2C: IAGP from ClinVar; IAGP from ClinVar PMID:25500883
- RPA1: IAGP from ClinVar; IAGP from ClinVar PMID:25741868
- RPS29: IAGP from ClinVar PMID:25741868
- RSPH3: IAGP from ClinVar; IAGP from ClinVar PMID:28492532
- RYR2: IAGP from ClinVar; IAGP from ClinVar PMID:25741868
- SACS: IAGP from ClinVar; IAGP from ClinVar PMID:19779133
- SBDS (SBDS ribosome maturation factor): IAGP from ClinVar PMID:12496757
- SCARB1: IAGP from ClinVar; IAGP from ClinVar PMID:28492532
- SCN5A: IAGP from ClinVar; IAGP from ClinVar PMID:16199547
- SCN8A: IAGP from ClinVar; IAGP from ClinVar PMID:28492532
- SDHA: IAGP from ClinVar; IAGP from ClinVar PMID:25741868
- SEC24D: IAGP from ClinVar PMID:25741868
- SEMA3C: IAGP from ClinVar PMID:25741868
- SEPTIN9: IAGP from ClinVar; IAGP from ClinVar PMID:25741868
- SERPINA1: IAGP from ClinVar; IAGP from ClinVar PMID:24033266
- SERPINH1 (serpin family H member 1): IAGP from ClinVar PMID:25741868
- SETBP1: IAGP from ClinVar PMID:18414213
- SETD2: IAGP from ClinVar; IAGP from ClinVar PMID:25741868
- SF3B4: IAGP from ClinVar; IMP PMID:35853859 | severity, IEP PMID:35853859
- SH3TC2: IAGP from ClinVar PMID:25741868
- SIK1: IAGP from ClinVar PMID:25741868
- SIL1: IAGP from ClinVar; IAGP from ClinVar PMID:25741868
- SLC17A5 (solute carrier family 17 member 5): IAGP from ClinVar; IAGP from ClinVar PMID:25741868
- SLC25A22: IAGP from ClinVar PMID:25741868
- SLC6A8: IAGP from ClinVar PMID:15154114
- SMAD2: IAGP from ClinVar; IAGP PMID:12894231
- SMAD3: IAGP from ClinVar PMID:17576681
- SMAD4: IEP PMID:12894231
- SNX10: IAGP from ClinVar PMID:25741868
- SORD: IAGP from ClinVar PMID:25741868
- SOS1 (SOS Ras/Rac guanine nucleotide exchange factor 1): IAGP from ClinVar; IEP PMID:27581326
- SP110: IAGP from ClinVar PMID:25741868
- SPAG1: IAGP from ClinVar; IAGP from ClinVar PMID:25741868
- SPAG5 (sperm associated antigen 5): IAGP from ClinVar | severity, IEP PMID:35853859
- SPEG: IAGP from ClinVar PMID:25741868
- SPG11: IAGP from ClinVar; IAGP from ClinVar PMID:25741868
- SPG7 (SPG7 matrix AAA peptidase subunit, paraplegin): IAGP from ClinVar PMID:16534102; IAGP from ClinVar PMID:20108356
- SPTAN1: IAGP from ClinVar; IAGP from ClinVar PMID:25741868
- SPTBN2: IAGP from ClinVar; IAGP from ClinVar PMID:25741868
- STAT3: IAGP from ClinVar; IAGP from ClinVar PMID:28492532
- STIM1: IAGP from ClinVar PMID:25741868
- STT3A: IAGP from ClinVar; IAGP from ClinVar PMID:25741868
- SUCO: IAGP from ClinVar PMID:16199547
- SUN2: IAGP from ClinVar PMID:25741868
- SYNJ1: IAGP from ClinVar PMID:25741868
- SYNPO: IAGP from ClinVar; IAGP from ClinVar PMID:28492532
- TAF13: IAGP from ClinVar PMID:25741868
- TALDO1: IAGP from ClinVar PMID:25741868
- TAP1: IAGP from ClinVar; IAGP PMID:18248301 | susceptibility, IAGP PMID:12648582
- TAP2: IAGP PMID:18248301 | susceptibility, IAGP PMID:12648582
- TAPT1: IAGP from ClinVar PMID:25741868
- TBC1D8B: IAGP from ClinVar PMID:25741868
- TBXAS1: IAGP from ClinVar PMID:25741868
- TCTN1: IAGP from ClinVar PMID:25741868
- TDP1: IAGP from ClinVar; IAGP from ClinVar PMID:25741868
- TECPR2: IAGP from ClinVar; IAGP from ClinVar PMID:25741868
- TFG: IAGP from ClinVar PMID:25741868
- TFR2: IAGP from ClinVar PMID:25741868
- TGFB1: IAGP from ClinVar PMID:25741868
- THADA: IAGP from ClinVar PMID:25741868
- TIA1: IAGP from ClinVar; IAGP from ClinVar PMID:25741868
- TIMM50 (translocase of inner mitochondrial membrane 50): IAGP from ClinVar PMID:28492532
- TIMP4: disease progression, IEP PMID:15816637
- TLK2: IAGP from ClinVar; IAGP from ClinVar PMID:25741868
- TLR7: IAGP from ClinVar PMID:25741868
- TMEM165: IAGP from ClinVar PMID:28492532
- TMEM67: IAGP from ClinVar; IAGP from ClinVar PMID:17160906
- TNF: susceptibility, IAGP PMID:19823053
- TNFAIP3: IAGP from ClinVar; IAGP from ClinVar PMID:25741868
- TNFRSF10A: IAGP from ClinVar; IMP PMID:16271751
- TNS2: IAGP from ClinVar; IAGP from ClinVar PMID:28492532
- TNXB (tenascin XB): IAGP from ClinVar; IAGP from ClinVar PMID:25741868
- TOP2A: IAGP from ClinVar; IAGP from ClinVar PMID:28492532
- TOR1AIP1: IAGP from ClinVar PMID:25741868
- TP53BP2 (tumor protein p53 binding protein 2): IAGP from ClinVar; IAGP from ClinVar PMID:28492532

Disease: cervical cancer
A female reproductive organ cancer that is located in the cervix.
Identifier: DOID:4362
Synonyms: cancer of cervix; cancer of the cervix; cancer of the uterine cervix; cervix cancer; cervix cancers; cervix uteri cancer
Parent terms: is a uterine cancer; is a Uterine Cervical Neoplasms
Child terms with annotated genes: cervix carcinoma (45)
